# Ras protein signal transduction (GO:0007265)

Organism: Caenorhabditis elegans
Source: WormEnrichr library GO Biological Process AutoRIF
Set type: genes linked to the term through PubMed papers that mention both

Genes (139):
lag-2 unc-5 pac-1 mom-2 gap-3 let-23 nurf-1 rho-1 puf-8 cyd-1 rab-5 zfp-1 rskn-1 sur-2 age-1 lin-1 rin-1 eor-2 unc-51 lin-17 gpb-1 ins-1 epac-1 alx-1 egl-30
ndk-1 dpy-22 spe-9 cwn-1 egl-38 mls-2 set-6 unc-14 fbf-1 sos-1 unc-15 lin-14 F46C5.9 egl-1 cye-1 fbf-2 sem-5 gap-2 gpc-1 lin-44 egl-20 puf-5 ajm-1 puf-3 efl-1
sem-4 rpoa-2 hmg-1.2 amx-2 gld-1 wwp-1 mes-4 ceh-13 let-60 lin-56 cwn-2 soc-1 dpl-1 skp-1 lig-4 lin-65 mom-5 igdb-2 ins-7 pha-4 sli-1 cdk-8 pro-2 mig-1 lin-39
cdf-1 gpb-2 gap-1 drn-1 rheb-1 lin-18 gcn-2 mek-2 pgl-1 cosa-1 spv-1 dbl-1 hgrs-1 ceh-20 let-19 smo-1 cog-1 lin-29 lin-45 gpc-2 lin-35 ruvb-2 catp-1 daf-16 lin-48
skr-5 lin-25 daf-2 lin-12 unc-6 dyn-1 hif-1 syp-2 ubc-9 lin-8 vab-23 gab-1 cyb-3 glp-4 rog-1 fem-3 hpo-11 ced-10 mpk-1 fog-2 goa-1 cka-2 glp-1 egl-15 F15E6.3
cic-1 smp-1 ksr-1 eor-1 itr-1 lin-11 hyl-2 daf-18 lin-31 gla-3 axl-1 let-502 lin-15A lin-3
